GO term: vascular endothelial cell proliferation
Species: Sus scrofa
Database: Gene Ontology annotations
Description: The multiplication or reproduction of blood vessel endothelial cells, resulting in the expansion of a cell population.
Identifier: GO:0101023
Parent terms: is a endothelial cell proliferation
Aspect: biological process
Evidence codes: IBA biological aspect of ancestor

Genes annotated directly (1):
- TGFBR1 (transforming growth factor beta receptor 1): involved in, IBA
